mitochondrial phosphate ion transmembrane transport
Homo sapiens, Gene Ontology annotations

The process in which a phosphate ion is transported across a mitochondrial membrane, into or out of the mitochondrion.

Identifier: GO:1990547
Parent terms: is a phosphate ion transmembrane transport
Aspect: biological process
Evidence codes: IEA electronic annotation

Genes annotated directly (1):
- SLC25A3 (solute carrier family 25 member 3): involved in, IEA
